Organism: Homo sapiens
Source: miEAA, miRWalk GO mature

microRNAs (19):
- hsa-miR-615-3p
- hsa-miR-26b-5p
- hsa-miR-34a-5p
- hsa-miR-30a-5p
- hsa-miR-1303
- hsa-miR-24-3p
- hsa-miR-93-5p
- hsa-miR-423-3p
- hsa-miR-99a-5p
- hsa-miR-21-5p
- hsa-let-7b-5p
- hsa-miR-29c-3p
- hsa-miR-106b-5p
- hsa-miR-193b-3p
- hsa-miR-92b-3p
- hsa-miR-155-5p
- hsa-miR-210-3p
- hsa-miR-16-5p
- hsa-miR-181c-5p

microRNA set: GO0016226 iron sulfur cluster assembly
